Phenotype: sensitive to low osmolarity
Species: Schizosaccharomyces pombe
Database: PomBase single-locus phenotype annotations
Description: A cell phenotype observed in the vegetative growth phase of the life cycle in which cells show increased sensitivity to conditions of low osmolarity.
Identifier: FYPO:0002077
Synonyms: decreased growth during cellular response to low osmolarity; decreased vegetative cell population growth during cellular response to low osmolarity; hypersensitive to low osmolarity; sensitive to hypo-osmotic conditions; sensitive to hypoosmotic conditions; sensitive to low osmolarity during vegetative growth
Parent terms: is a sensitive to osmotic stress

Genes whose perturbation gives this phenotype (4):
- msy2 (MS ion channel protein 2): msy2delta (deletion, microscopy) PMID:22910366; msy2delta (deletion, cell growth assay) PMID:22910366
- tcb3 (tricalbin): tcb3delta (deletion, microscopy) PMID:40629316
- pmr1 (P-type calcium transport ATPase Pmr1): cps5-138 (partial_amino_acid_deletion, Not assayed or wild type, cell growth assay) PMID:15470240
- tcb1 (tricalbin, C2 domain protein (phospholipid binding) ER-plasma membrane tethering protein Tcb1): tcb1delta (deletion, microscopy) PMID:40629316
